# hsa-miR-653-5p

Organism: Homo sapiens
Source: ENCORI (starBase), predicted sites supported by Argonaute CLIP-seq

Targets (1028):
FRMD6, CYCS, BLTP3B, MMD, MTHFD1L, UBQLN2, ACYP2, ALPK3, PPP4R3A, SEPTIN4, ASB1, AL353671.1, ARFGEF3, CISD1, PDS5B, SCML1, NUS1, LMAN1, PCGF5, ZNF512B, YTHDF3, SLC35B4, PTPRG, ACP1, PET117,
GDAP2, ZSWIM6, SPTSSB, TENT5A, ZBTB21, DDAH1, CALR, CALM3, FMNL3, BAZ2A, EPB41, FAM91A1, TMCC3, IQCJ-SCHIP1, FNDC3B, PROX1, H3-3B, MRPL35, C5orf24, ZNF800, FOS, TNPO1, ZNF780A, SLC71A1, UBLCP1,
BCL2L13, STAM, GGA3, NDC1, HDGFL3, RAB6B, FKBP8, HOXD8, RHOU, CAV1, NCEH1, EZH1, ZNF248, DCAF12, SLC5A3, SELENON, NEK7, IL6R, ARL8A, IGF2BP1, MAT2B, SOWAHC, PPP1R9B, MPDZ, PALM2AKAP2,
ZNF107, EPHA7, AC012213.5, RAB23, RBBP4, PAWR, ASAP1, SLC7A11, WDFY1, TMEM60, ZNF813, UBE2K, SRSF9, MBIP, ZNF780B, TTC9, LIN7C, DPP6, MSANTD3-TMEFF1, ZNF652, SHTN1, NFIX, WNK1, PLPBP, WASF2,
ATP6V0E1, ANPEP, TMEM167A, URI1, PPIL1, DDX20, BIRC6, CSNK1G3, REEP3, TMEM263, CAVIN1, MIER1, UBE4A, SECISBP2L, CGGBP1, RIGI, TET2, SEC24A, NPPA, TBC1D9, TGFBI, GNB1, SETBP1, USP46, SLC2A3,
LYVE1, NHSL1, PTEN, PIK3R1, KLF9, UBQLN1, KDM4A, PHTF2, TPGS2, UEVLD, TMBIM6, DCP1A, SOCS3, DIPK1A, ATAD1, NT5C2, CDC42BPA, NFIB, PLCXD3, AKR1A1, DBNL, ATP11A, AAK1, TEF, SH3PXD2A,
PAFAH1B2, USP25, BAG4, SLFN5, TM9SF3, ADNP, SLC39A10, ZNF711, PTPN2, RMND5B, FOXP1, LASP1, AKIRIN1, STRBP, ONECUT2, FYRD1, TMEM68, PRMT1, BTN2A1, AC093884.1, PPP1R15B, WIPF1, TSC22D2, ARHGAP5, CDK5R1,
TPM1, NR5A2, SS18L1, OLIG1, TUBA1B, CTNND2, INVS, MYCT1, TOP2B, LMBRD2, CERS6, CD302, STX17, FSTL4, CTBP1, CAMSAP2, AXIN2, SETX, AQP3, PARD6B, LGALS3BP, TUBA1C, TFRC, FAM169A, EIF2AK2,
VMA21, CDV3, IPO8, GOLM1, TRMT13, SET, PPP1CB, SLC71A2, RAP2A, MFF, SCN2A, MYL12B, TCAF1, IGF1R, NAA50, C9orf40, NIP7, KRAS, ZNF551, RICTOR, BAK1, TMEM33, ZNF43, FKBP9, BCAM,
RABGAP1, TBC1D16, CLIP1, TBL1XR1, SENP3-EIF4A1, USP9X, SNTB1, PPP1R12B, UBFD1, SERINC1, LARS2, UBE2V2, ZNF175, DNAJA3, SLC25A24, ZEB2, CD93, CSNK1E, PTPN14, YWHAE, SLC25A32, UBR3, RGS10, ZFHX4, ZNF292,
ANKRD11, TDG, ARID1A, SWAP70, ZNF532, PHC3, TP53INP2, ITPRIPL2, SEMA4D, MECP2, ZNF148, DNAJB9, CSGALNACT2, RUBCN, FYCO1, ATP5MC3, PRP4K, PNISR, ENAH, CTPS1, STARD4, PTS, NCAM2, RPS27A, SRXN1,
NEDD4L, FOXN3, WWC2, TGM2, WAC, CHD1, SNX2, SAV1, ANO6, NNT, NRP2, G3BP2, GTF2E1, BRI3, LSM14A, MBNL3, MAFG, SAR1B, RELN, CALM2, NETO1, FGFRL1, GID8, RNF114, ZNF22,
CHD2, CLDND1, SMAD2, FOXO1, TMEM170A, BCAP29, VPS36, TOMM20, PSMD13, MAP2, ARRDC1, RAI14, KRIT1, INO80E, NIBAN2, AK2, SLC17A5, MOB1B, DAZAP1, PRC1, RAB5C, MLLT3, CAB39, NF1, SF3A3,
AL121758.1, ZNF264, SATB2, TBC1D20, PROSER3, NSD3, ANLN, NDUFAF3, INIP, RABL3, PACC1, ACVR2A, CKAP2, KIAA0232, COX7A2L, RPL23A, SLC31A1, SRL, KMT2C, AP3M1, FAM135A, KCTD12, PNRC2, TTL, SULF2,
EIF2S3, PHF10, ZSCAN29, HYCC2, MBNL1, RAB6A, HIF1AN, CEBPA, TSPAN15, IP6K2, LPCAT2, CCNI, SNX17, PLSCR4, LARP4B, NDRG3, NOVA1, TIA1, CIAO1, SP100, CENPN, GCNT2, LNPEP, EDNRB, PSAT1,
NREP, MGST1, CALD1, TP53, TNKS2, PIANP, POGZ, COCH, TM4SF18, ABHD2, EXOSC6, NIPAL3, ACADM, MYLIP, ZYG11B, ZCCHC3, HSPE1, PDIK1L, PRKCB, NR6A1, PPAT, NUDT16, SCN8A, EIF3A, RAB7A,
PPP2CA, BUB1, CYBB, CDCA4, CD276, ZCCHC14, PLP1, IRF1, BICD2, RNF125, PAICS, CYFIP2, TMEM47, ZNF587, YLPM1, PHF12, SPIRE1, STMN2, TMED7, ZNF573, SNTB2, TGFBR2, ING3, ARHGDIB, ATP2B2,
MAP1B, RALA, KLF6, VOPP1, GTPBP4, CYBRD1, TP53BP1, MMGT1, TFPI, DDX3X, CHD9, HNRNPC, YWHAB, PTAR1, RGS5, GPS2, HDAC2, HS6ST2, CEP97, IGFBP5, PUM1, CELF1, KCNMA1, SIGIRR, SLC7A2,
REPS2, APC, HELLS, FHL2, ZNF644, PTPRE, SF1, DDX6, BZW2, AC026954.2, PPDPF, CDC50A, E2F7, EIF4EBP2, UBC, RAB3IP, KCMF1, AC009879.3, VMP1, QARS1, BCL10, NUP188, RAB40C, PIK3C2A, FSTL1,
MGAT5, P4HA2, QSER1, MON2, MXRA7, TPBG, SMARCD1, OCRL, CRK, ASPNAT, STS, CAMK4, SH3BP5, HNRNPA2B1, SORBS2, SUZ12, FKBP15, LGR5, ELK4, ZNF721, CDH2, SOD2, SKA2, DLAT, MLEC,
CERK, FECH, FBXO30, ADPRHL1, NOTCH2, ITGB8, AGA, SNRNP27, WDFY2, SLC41A3, FLI1, MZT1, SCAF11, VWF, BNIP3L, ABLIM3, UBE2R2, TMEFF1, GPR107, ZSCAN12, UBE4B, ZFPM2, PRNP, KLF3, SESTD1,
TGIF2, PLEKHA6, MOBP, RBMX, LPP, C1orf198, VXN, WASF3, ATXN1, JCAD, RBBP9, BBS7, STK17B, JAZF1, RNMT, PRMT6, SULF1, ILF3, BGN, KMT5A, OXR1, BTBD1, RCOR3, LIN28B, CUL4B,
CNTNAP1, SIKE1, SLC35F1, LAPTM4B, DICER1, MEF2A, PKP4, MIEF1, ADD2, CTDSPL2, CD74, SHE, MSANTD4, TERF2, EDEM1, KHDRBS1, MALT1, OCIAD1, PIK3R3, PEAK1, RMP64, INSIG1, TCF7L2, SPRY2, SEMA4B,
ZDHHC2, ARHGEF3, TSPAN31, LRP8, GXYLT1, PPP1R12A, OPN3, SIAH2, QKI, DYNLT3, PPM1D, CLIC4, ATP2B1, RSF1, RC3H1, SON, PIM1, EAF1, MAP3K20, GNA13, MAN2A1, IQGAP1, GALNT7, CD55, ARL5B,
UAP1, IGF2R, WDR11, MAT2A, MEX3A, TMX3, EPS15, NCAM1, ZXDB, CDKN2B, ADAM10, TPM2, BCAS2, ABCA1, SARAF, TTLL5, SCN1A, PALS1, PPM1G, RAB21, CAPNS1, STYK1, NTRK2, FAM222B, CD164,
LRATD2, INF2, LUC7L2, SOCS5, ARFGEF1, PTPRD, MMP2, PPHLN1, APPL2, CD44, TTC5, TRIM56, ZNF460, AHNAK, MED29, UCHL1, CXCL8, TPM3, SH3GLB1, JAG1, XKR8, PABPC4, TATDN3, DBI, COPS7B,
MTERF4, ALG13, TMEM245, REPS1, SCG5, ATF7, VAMP1, KDM2A, SF3B3, ZNF493, SPCS3, ARPIN-AP3S2, SACM1L, HNRNPA3, FLNA, ZNHIT6, CIT, NPEPPS, GEMIN4, NPM1, SLCO5A1, RBMS3, ZNF35, FOXN2, WDFY3,
PPP4R2, SURF4, PRKAB1, TPP1, ZNF850, RTL8A, RNF38, SDHAF2, FBLIM1, MED13, ANXA5, CCNJ, SELENOT, TMEM38B, BOD1L1, ABCA2, GIMAP8, ST8SIA3, ATP1B3, SUFU, SLC25A23, STXBP4, HNRNPK, XKR4, WDR5,
PPP1R16B, AKAP11, UNC50, NFYA, LNX2, KRABD5, TRIM33, DENND4C, MAD2L2, IREB2, GIT2, CARD8, SPTSSA, SELENOF, PRIM1, NAV1, LMBR1, GALNT1, PARP2, MDM4, CNOT2, CDK13, ZNF664, ARFGEF2, LAMTOR3,
IRF4, KXD1, AFDN, RAPH1, SF3B1, USP54, CELF2, IGF2BP2, PCF11, PCNX1, UFL1, MYCL, LDLRAD4, ANKRD17, PDE5A, CFAP97, OTUD7B, ELMOD2, CCNG2, EPB41L5, IFIT1, ARHGAP29, DHTKD1, ITGA6, MTCH1,
CMPK1, PNMA2, GJA1, ZC3HAV1, KIF11, RTN4, RCAN2, C1orf52, ZFHX3, B2M, TCF12, COL1A2, H2AZ2, EIF5, FAT4, MPZL1, KDM5A, TMEM256-PLSCR3, RPL31, FRK, MAN1A1, ATRNL1, FRAS1, SRP19, TIAL1,
SERPINB9, ZNF654, NUP107, PDCD11, PPP1R13B, ZNF529, SRI, SLC12A2, CCNY, ZNF33A, GDE1, PPP2R2A, HAGH, ZBTB38, B4GAT1, BNIP3, TXNIP, YIPF5, KLHL14, TMEM123, SUCO, RYR2, CAMK2A, SH2B3, CBR1,
PSMD8, SEMA3D, ACO1, AZIN1, R3HDM4, MATR3, UFM1, NARS1, MYT1L, CALU, FIGN, VPS13B, ATP8A1, GEMIN2, DIAPH1, HIPK1, BOP1, SNX9, RASD1, TNFRSF10D, SH3PXD2B, DTL, RUFY2, ZSCAN25, HNRNPDL,
REEP5, MAN1A2, GFM1, TM9SF2, MGME1, CDS2, CNTN1, MTDH, GNB4, MAP4K5, SLC2A13, GIMAP4, HAPSTR1, CSRNP2, DLC1, CITED2, NCAPG, PPP1CC, CREB3L2, SOX11, PPP1R1B, LHFPL2, CASP7, SRSF8, PPP1R2,
ECHDC3, EDIL3, AC008575.1, FBXO3, ZNF207, EFCAB14, RCBTB1, BRD3, MCFD2, TSHZ1, RBM12B, SCHIP1, SEPTIN11, STAM2, ZNF286A, MAPRE1, SIRT1, DCUN1D4, ZNF714, TIGAR, ST6GALNAC3, USP7, RIMKLB, DPP8, LSS,
RTL8C, PANK3, ACYP1, ADSS2, DNAJB14, ANXA1, ERI1, MTRR, CDKN2C, PDGFRB, CREBZF, MFSD8, SAMTOR, BAZ2B, PGRMC2, NCOA4, DNM1L, DENND4A, LCLAT1, ZNF592, POLR3K, DCAF16, FAM168B, NEK9, SCARB1,
RAD17, DCTN4, CAPRIN1, IGSF3, DCLRE1B, LAPTM5, RAP2B, OIP5, HECTD1, PRDM1, NFAT5, DNAAF5, TNRC6A, EIF4A1, SLC25A36, TRAK1, NHLRC2, ZKSCAN2, PHF14, SLC25A37, MTA1, SH3BP4, DUS4L-BCAP29, DSG2, TACC1,
ATP6AP2, PODXL, SH3BP5L, PLEKHB2, TIMM17A, PPP1R9A, SERTAD4, DCAF5, PRPF38A, MTO1, UBR1, ZNF773, CHST7, SIX4, TMEM65, ZRANB2, GDAP1, COL3A1, VAMP3, PBX3, PLPP6, VGLL3, COMMD8, CREBBP, FBN1,
GNAS, ADD3, ABI3BP, KLHL24, F2R, NUFIP2, ZDHHC7, NLK, ZNF480, AC118553.2, MTTP, ERAP1, FLCN, SKI, NCOA1, ADAMTS1, ERBIN, BTBD7, PIP4K2B, YY1, PLXNA2, EML1, PARVA, CARM1, VCPIP1,
WSB2, KAT14, ETV6, HMGCS1, TRAM2, CHCHD7, TPD52, CARNMT1, PHAX, TAOK3, ZNF518B, C1RL, EFS, RASAL2, CHP1, FAM120A, SKIDA1, MET, NELFCD, NFATC2IP, SIAH1, SUN1, CLASP2, ZNF417, MCM2,
QSOX2, FADS1, EIF1AX, SMAD3, TWF1, PIP4K2A, GNPTAB, ZMIZ1, ARLN, SEMA3C, MGAT4A, HAS3, ADK, MBTPS2, PICALM, AASS, RDX, OPA1, CCAR1, AP3S2, CEBPG, PPME1, SSX2IP, PLSCR3, MPV17L2,
LRRC58, GPRIN3, OGT
